Organism: Homo sapiens
Source: MSigDB 2026.2.Hs, Human Phenotype Ontology

Members (24):
DLAT, UBQLN2, SPTLC2, SYNE1, ATP1A3, SORD, SGCE, SIGMAR1, SPG11, FTL, PI4K2A, SPTLC1, ATP13A2, ALS2, TRMT2B, ANO3, VPS16, KMT2B, TARDBP, GNE, ERLIN1, AOPEP, FUS, PGBD5

Gene set: HP_ARM_DYSTONIA
Arm dystonia. A type of dystonia (abnormally increased muscular tone causing fixed abnormal postures) that affects muscles of the arms. []
Exact source: HP:0031960
